Organism: Homo sapiens
Source: miEAA, miRTarBase mature

microRNAs (83):
- hsa-miR-106b-5p
- hsa-miR-10a-5p
- hsa-miR-125a-5p
- hsa-miR-125b-2-3p
- hsa-miR-1273h-5p
- hsa-miR-1288-5p
- hsa-miR-129-5p
- hsa-miR-142-3p
- hsa-miR-145-5p
- hsa-miR-149-3p
- hsa-miR-17-5p
- hsa-miR-186-5p
- hsa-miR-192-3p
- hsa-miR-205-5p
- hsa-miR-224-5p
- hsa-miR-24-3p
- hsa-miR-2467-3p
- hsa-miR-30b-3p
- hsa-miR-30c-1-3p
- hsa-miR-30c-2-3p
- hsa-miR-3122
- hsa-miR-3133
- hsa-miR-3178
- hsa-miR-3678-3p
- hsa-miR-3689a-3p
- hsa-miR-3689b-3p
- hsa-miR-3689c
- hsa-miR-383-3p
- hsa-miR-3913-5p
- hsa-miR-3929
- hsa-miR-3974
- hsa-miR-4263
- hsa-miR-4284
- hsa-miR-4433a-3p
- hsa-miR-4457
- hsa-miR-4478
- hsa-miR-4486
- hsa-miR-4505
- hsa-miR-4508
- hsa-miR-450a-1-3p
- hsa-miR-4528
- hsa-miR-4659a-3p
- hsa-miR-4659b-3p
- hsa-miR-4683
- hsa-miR-4687-3p
- hsa-miR-4699-5p
- hsa-miR-4724-3p
- hsa-miR-4728-5p
- hsa-miR-4768-3p
- hsa-miR-4776-3p
- hsa-miR-4778-3p
- hsa-miR-513b-5p
- hsa-miR-5189-3p
- hsa-miR-519a-3p
- hsa-miR-548ac
- hsa-miR-548ae-3p
- hsa-miR-548ah-3p
- hsa-miR-548aj-3p
- hsa-miR-548am-3p
- hsa-miR-548aq-3p
- hsa-miR-548bb-3p
- hsa-miR-548d-3p
- hsa-miR-548h-3p
- hsa-miR-548j-3p
- hsa-miR-548x-3p
- hsa-miR-548z
- hsa-miR-5787
- hsa-miR-6089
- hsa-miR-624-3p
- hsa-miR-6513-5p
- hsa-miR-6779-5p
- hsa-miR-6780a-5p
- hsa-miR-6785-5p
- hsa-miR-6788-5p
- hsa-miR-6799-5p
- hsa-miR-6806-5p
- hsa-miR-6875-3p
- hsa-miR-6883-5p
- hsa-miR-6888-5p
- hsa-miR-7106-5p
- hsa-miR-7112-5p
- hsa-miR-7977
- hsa-miR-887-5p

microRNA set: YES1
